Gene list: Craniosynostosis
Species: Homo sapiens
Database: Harmonizome dataset DISEASES Curated Gene-Disease Association Evidence Scores 2025
Description: A synostosis that results_in premature fusion located_in skull. (Human Disease Ontology, DOID_2340)
Set type: disease
Association: gene-disease associations by integrating evidence from manual literature curation
Measurement: association by literature curation

Genes (26):
- PPP3CA (protein phosphatase 3 catalytic subunit alpha)
- FGFR2 (fibroblast growth factor receptor 2)
- FGFR3 (fibroblast growth factor receptor 3)
- FGFR1 (fibroblast growth factor receptor 1)
- FREM1 (FRAS1 related extracellular matrix 1)
- IL11RA (interleukin 11 receptor subunit alpha)
- CD96 (CD96 molecule)
- MSX2 (msh homeobox 2)
- ZIC1 (Zic family zinc finger 1)
- RECQL4 (RecQ like helicase 4)
- POR (cytochrome p450 oxidoreductase)
- ALX4 (ALX homeobox 4)
- TGFBR1 (transforming growth factor beta receptor 1)
- TGFBR2 (transforming growth factor beta receptor 2)
- ASXL1 (ASXL transcriptional regulator 1)
- ERF (ETS2 repressor factor)
- CYP26B1 (cytochrome P450 family 26 subfamily B member 1)
- SKI (SKI proto-oncogene)
- SMAD6 (SMAD family member 6)
- MEGF8 (multiple EGF like domains 8)
- TCF12 (transcription factor 12)
- TWIST1 (twist family bHLH transcription factor 1)
- P4HB (prolyl 4-hydroxylase subunit beta)
- SEC24D (SEC24 homolog D, COPII component)
- RAB23 (RAB23, member RAS oncogene family)
- EFNB1 (ephrin B1)
